microRNA set: regulation of receptor-mediated endocytosis
Species: Homo sapiens
Database: miEAA, miRPathDB GO Biological process mature

microRNAs (2):
hsa-miR-30c-5p, hsa-miR-95-5p
